Organism: Homo sapiens
Source: ChEA3 tissue library, brain
Content: genes co-expressed with the factor in samples of this tissue

Co-expressed genes (300):
IGLVIVOR22-2 RP13-210D15.9 GARIN4 ABCB10P4 RP11-815I9.5 ATF7IP IFNWP2 BANF2 CTD-3057O21.1 CTD-2649C14.1 PHACTR2 OR52I1 OR9A3P CRYBB2 POU5F1P5 CSNK1G2P1 PHF2P2 RP11-579D7.8 HMGB3P14 RP11-645C24.4 CKS1BP5 UST SMCO1 PGAM3P RP11-255H23.2
RPSAP38 MICOS10P4 RP11-83M16.4 RP11-357K9.2 YES1P1 MATCAP2 AC010900.2 MCFD2P1 GPR83 CPA5 RP11-265D19.6 SPATA3 CFL1P5 RP11-511H9.3 RP11-160H12.3 COG6 SUMO2P2 RP3-509I19.1 AC073415.2 PCDHGA7 AC020915.2 KIF28P DCP2 RP11-12A20.10 AHCYL2
ATG2A SENP3-EIF4A1 ARL2BPP10 AC023271.1 RP3-426I6.2 DDX60L ALDH1A2 SOWAHB RP4-734P14.4 RP11-53I6.1 ZAR1L RP5-930J4.5 CATSPER3 BCRP7 TASP1 CALHM6 COQ10BP2 HSPE1P7 KRT8P41 SYT14P1 NUTF2 PCDHB17P RGS17P1 GS1-531I17.2 TLK1P1
AC006116.13 VN1R42P TBC1D31 RP11-330C7.3 SNTG2 PDE4DIPP4 ACTBP9 GCNT1P3 DGKD AC010731.6 RPL7L1P3 RPL21P136 SRPRB HSD11B2 ARMCX6 RP11-568G11.5 RP11-112N19.1 TCEANC2 POMK ZNF804B KATNBL1P6 CTB-161M19.1 AC002069.5 MTTP MARCHF7
RP11-98E6.1 RFPL4A RP5-1049N15.2 UNC93B3 CGNL1 KLK14 RP11-128B16.5 C9orf43 REEP1 RP11-640B6.1 SPDYE12 GOLGA2P8 RP11-231P20.5 C2orf15 RP11-697E2.7 MICALL2 DNAJB9 RP11-311P8.2 HSD3BP2 CTB-14A14.1 ALG1L11P RP11-329J18.4 ENOX2 HSPE1P4 ENPP6
PTTG1P1 KCNQ4 ALOX5 C1orf159 RPS3AP35 NRP1 HNRNPA1P30 AP000567.27 MYH7 PRMT1P1 RAD51C PALLD PABIR2 ZNF169 BLID RASSF1 CYP2R1 RP11-747H12.7 IGFL1P1 RPL7AP61 PFN1P6 PLA2G4F ZNF671 SVIL2P MTA2
ERLIN2 AC005077.14 TAX1BP1 BAK1 FLII KLHL35 ZNF10 TAF6L YWHAQ RP11-475E11.9 RP1-161C16.1 RP11-69H7.2 MAN1B1 RPL7AP65 FEM1C CYP3A4 LZTS1 NBPF13P SKAP2 TNFAIP2 RP11-254A17.1 ZNF664 ALG1L10P ACER2 CNGB3
PYCARD POU5F1P3 PHLDB1 BSG ERGIC1 DEUP1 PRRT4 RP11-251G23.2 WFDC2 RPS20P33 ANXA4 RPL21P121 WDR49 RP11-395A23.1 REC114 BCAR3 CENPB CLMP MTND2P17 ARID5B RP11-382B18.6 KRTAP5-7 RP11-34P13.16 RP11-554D14.3 CTD-2228K2.2
SPMIP3 OR2L13 SOX30 SELENOO RPL7P36 ACTN4P1 TMX2-CTNND1 FUT3 RFPL4AL1 TMED6 HSD3BP1 EDC4 CES5A CTC-493P15.2 CCSER1 RP11-486G15.1 MIGA2 RP11-820K3.4 RRM2P3 MRPS11P1 KSR1 INTS1 RP5-862P8.2 CTC-471F3.5 FAM25BP
EBF2 GC PARN RP11-382N13.4 MVP SEC61A1 ARHGEF1 CIMIP2C ZFR2 MTCO3P27 ZYX NFATC1 NR2E3 NRG1 PCDHGB5 RAVER1 IKBKGP1 C18orf63 MFSD2A ARRDC1 RPSAP59 TSSK5P TESK1 PPIAP14 TRIM28
ERCC6 LRCH4 RP11-768G7.1 GANAB CASTOR3P DNHD1 AGRN NOMO3 BOK C1orf87 C8orf34 RELA FAM24B GIT2 RP11-15B17.2 LAGE3P1 WDR6 PGBD3 RPS15AP10 TRAM2 ANAPC10P1 RP11-564A8.8 DUSP8P5 MFSD1P1 PRR13P2
PHACTR2P1 PCDHB10 AC026954.6 NAGLU CYP4A11 PIEZO1 RBM27 MUS81 TAP2 SCAF1 RP11-69M1.4 OPLAH AL513122.1 STRN4 KLK12 RP11-71H17.1 LLGL1 C7orf33 ITPRIPL2 RECK PRKCSH LAMA5 ABHD17B ACKR4 DEPP1

Transcription factor: CCDC17 (coiled-coil domain containing 17)
